Disease: holoprosencephaly 3
Species: Rattus norvegicus
Database: Alliance of Genome Resources disease annotations
Description: A holoprosencephaly that has material basis in heterozygous mutation in the SHH gene on chromosome 7q36.
Identifier: DOID:0110875
Synonyms: HLP3; HPE3
Parent terms: is a autosomal dominant disease; is a holoprosencephaly
Evidence codes: IEA electronic annotation

Associated genes (1):
- Shh (sonic hedgehog signaling molecule): implicated via orthology, IEA based on SHH (Hsa), Shh (Mmu)
